Organism: Dictyostelium discoideum
Source: Gene Ontology annotations
Aspect: molecular function
Evidence codes: IBA biological aspect of ancestor; IDA direct assay; IPI physical interaction

Genes annotated directly (2):
- DDB_G0292036 (hypothetical protein): enables, IPI with gpaB PMID:23576747; IPI with gpaD PMID:23576747; IBA
- gpbA (G protein b): enables, IDA (has input gpaB) PMID:15563608

GO term: G-protein alpha-subunit binding
Binding to a G-protein alpha subunit. The alpha subunit binds a guanine nucleotide.
Identifier: GO:0001965
Synonyms: G-alpha protein subunit binding
Parent terms: is a protein binding
